congenital hydrocephalus 4
Rattus norvegicus, Alliance of Genome Resources disease annotations

A congenital hydrocephalus that has material basis in heterozygous mutation in the TRIM71 gene on chromosome 3p22.

Identifier: DOID:0070685
Synonyms: Congenital Communicating Hydrocephalus 1; HYC4; HYDCC1; TRIM71-RELATED CONDITION
Parent terms: is a autosomal dominant disease; is a congenital hydrocephalus; is a communicating hydrocephalus
Evidence codes: IEA electronic annotation

Associated genes (1):
- Trim71 (tripartite motif containing 71): implicated via orthology, IEA based on TRIM71 (Hsa)
